OVOL1 human tf ARCHS4 coexpression
Homo sapiens, Enrichr library ARCHS4 TFs Coexp

Set type: genes whose expression correlates most with the named gene across public RNA-seq samples
Resource: http://amp.pharm.mssm.edu/archs4

Genes (299):
ELOVL1, ENDOU, MYO1D, SERPINA12, HS3ST6, ANXA8L1, NCCRP1, MAPK13, KRT10, GIPC1, C3orf85, B3GNT3, AQP3, ALS2CL, CRYBG2, SPRR2A, RP11-64D22.5, SPRR2D, ALDH3B2, SULT2B1, RARG, EPPK1, GRHL2, HR, CDH3,
GUCY2C, WFDC5, PLEKHG6, ELMO3, TMPRSS13, NECTIN4, LCE3E, LCE2D, SULT1A3, KRT18, ZBTB45P2, EDN2, CLDN1, KRT77, CEP170B, KLK10, EVPL, GRHL3, CLTB, KRT23, MALRD1, KPRP, PGLYRP3, SCEL, CD207,
OTOP3, CSTB, SFN, LCE3D, KRT8, CAPNS2, CH507-42P11.8, CBLC, C1orf116, LCE2B, PGLYRP4, DUOXA1, CDC50B, NLRP10, NHSL3, CTNND1, RNF39, FUT3, CAMSAP3, EZR, KRT20, RPTN, CDC42BPG, CARD18, ALOXE3,
DMKN, KLF4, LCE1B, KRT2, ESRP1, EPCAM, CLDN4, SEC16B, CGN, IL22RA1, RHOV, LGALS7B, THEM5, A2ML1, PSAPL1, KRT78, SDR9C7, MISP, PLA2G4E, GJB5, CDSN, ZNF750, TRIM29, COL17A1, ALOX12B,
CASP14, EPN3, KRT16, ARHGEF37, NIPAL1, LSR, SLURP1, LCE1A, KLF5, TINCR, CALML5, SSH3, CSTA, ELF3, PRR15L, ARHGEF35, SACK1G, UGT2B17, SPINT1, LDHAL6B, GJB4, NECTIN1, SDC1, CHP2, RHOD,
CDS1, LGALS7, GGT6, JUP, ANXA8, PLEKHN1, PPL, PKP1, DSC3, XKRX, PDZK1P1, TMEM139, TGM1, ATP2C2, CCL27, ADGRF4, CLDN7, SLC10A6, SPRR2E, RIPK4, KRT17, SDR16C5, KRT16P3, EPHX3, GPR87,
SBSN, DSG3, CTC-518B2.8, HOXC13, CLCA2, EPS8L2, ZBTB45P1, S100A16, POF1B, MGAM2, ARHGEF16, KRT19, LAD1, SLC39A2, CDX1, LY6G6C, RAB25, LCE6A, CEACAM20, RBM47, RNF186, FXYD3, CDHR1, SPINT2, TJP3,
PLA2G2F, ASPRV1, SACK1C, LCE2A, LY6D, LCE2C, HAS3, SPRR1A, CNFN, FAM25G, GJB3, TMBIM1, LORICRIN, RAET1L, SULT1A4, SACK1B, PCDH1, AOC1, IFFO2, UGT2A3, KRT6B, SERPINB5, CRB3, S100A14, VGLL1,
SDC4, TENT5B, MALL, FGFBP1, MPZL2, KRT6A, LIPK, CAPN5, KRT1, RP11-1223D19.2, CAPN1, AP1M2, GJB2, NRARP, CDH1, TMEM54, SLC27A4, LCE1C, DMBT1, IL36RN, DSC2, PLA2G4F, KPLCE, CWH43, PLCB3,
ESRRA, ATG101, ZNF217, KRT14, ARHGEF34P, PERP, TMEM238L, PPP1R13L, LIPM, KRTDAP, CRCT1, SERINC2, RAPGEFL1, MYH14, ST14, CYP4F22, IRF6, KCTD11, PRSS22, RNASE7, KLK8, ARHGEF5, IL20RB, MROH3P, LCE1F,
KRT80, ATG9B, SH3RF2, MAL2, TACSTD2, F11R, MYO5B, AVPI1, DSP, CASZ1, SERPINB12, TMEM79, SPINK5, PRSS8, SOWAHB, FOXA1, FAM25A, C6orf132, SACK1H, CALML3, ATP6V0A4, SDCBP2, IVL, LLGL2, FOXN1,
ABCA12, GALNT3, KCNK7, ITPKC, ESRP2, SP6, GATA3, RDH12, TMEM184A, EPS8L1, MST1R, PKP3, ISX, KLK7, TRIML1, ERBB3, INAVA, SPRR1B, TNS4, CLDN3, CORO2A, EHF, CERS3, GRHL1
